Organism: Homo sapiens
Source: miEAA, GO Annotations mature

microRNAs (1):
hsa-miR-146a-5p

microRNA set: regulation of stem cell differentiation (GO:2000736)
